Gene list: charcot-marie-tooth disease type 2
Species: Homo sapiens
Database: Harmonizome dataset DISEASES Text-mining Gene-Disease Association Evidence Scores
Set type: disease
Association: gene-disease associations from automated text-mining of biomedical literature
Measurement: association by text-mining

Genes (31):
MFN2 MPZ HSPB8 BSCL2 DHTKD1 TRPV4 GZMH HSPB1 NEFL DNM2 GDAP1 AARS1 GJB1 EGR2 PMP22 KIF5A LITAF YARS1 AGPAT2 TFG KIF1B PNPLA6 GAN SRI SULT2B1
PLEK UPF1 VCP LMNA ATP7A EEF1A1P6
